Organism: Homo sapiens
Source: GTRD 20.06
Method: at least one ChIP-seq meta-cluster of the factor in the promoter, -1000 to +100 bp from the transcription start site

Bound genes (65):
- AC008115.4
- AC010145.1
- ADAP2 (ArfGAP with dual PH domains 2)
- ANK2 (ankyrin 2)
- BCR (BCR activator of RhoGEF and GTPase)
- CASP9 (caspase 9)
- CATSPERB (catsper channel auxiliary subunit beta)
- CERCAM (cerebral endothelial cell adhesion molecule)
- CNDP1 (carnosine dipeptidase 1)
- CPD (carboxypeptidase D)
- CUTALP (cutA divalent cation tolerance like, pseudogene)
- CYP4V2 (cytochrome P450 family 4 subfamily V member 2)
- DIAPH1 (diaphanous related formin 1)
- DNAJC16 (DnaJ heat shock protein family (Hsp40) member C16)
- ENSG00000230021
- ENSG00000238045
- ENSG00000241026
- ENSG00000244676
- ENSG00000248114
- ENSG00000255627
- ENSG00000258193
- ENSG00000259815
- ERCC2 (ERCC excision repair 2, TFIIH core complex helicase subunit)
- FKBP5 (FKBP prolyl isomerase 5)
- FOXN3 (forkhead box N3)
- GBA1 (glucosylceramidase beta 1)
- HES1 (hes family bHLH transcription factor 1)
- HMGB1P11 (high mobility group box 1 pseudogene 11)
- KDM4C (lysine demethylase 4C)
- LINC00926 (long independently transcribed non-coding RNA 926)
- LINC01931 (long independently transcribed non-coding RNA 1931)
- LINC02930 (long independently transcribed non-coding RNA 2930)
- LOC105369167 (uncharacterized LOC105369167)
- LOC121627959 (TPT1-like)
- LOXL1 (lysyl oxidase like 1)
- LOXL1-AS1 (LOXL1 antisense RNA 1)
- MED12 (mediator complex subunit 12)
- MEGF10 (multiple EGF like domains 10)
- MIR1273C (microRNA 1273c)
- MPHOSPH10P1 (MPHOSPH10 pseudogene 1)
- MRPL44 (mitochondrial ribosomal protein L44)
- MTCO3P12 (MT-CO3 pseudogene 12)
- MVP (major vault protein)
- NECTIN1 (nectin cell adhesion molecule 1)
- NPR3 (natriuretic peptide receptor 3)
- OAT (ornithine aminotransferase)
- PAK3 (p21 (RAC1) activated kinase 3)
- PLPP5 (phospholipid phosphatase 5)
- QRICH1 (glutamine rich 1)
- RAI14 (retinoic acid induced 14)
- RNU6-784P (RNA, U6 small nuclear 784, pseudogene)
- RPS10P27 (ribosomal protein S10 pseudogene 27)
- RUFY3 (RUN and FYVE domain containing 3)
- SMC6 (structural maintenance of chromosomes 6)
- SSBP1 (single stranded DNA binding protein 1)
- TAGAP-AS1 (TAGAP antisense RNA 1)
- TEFM (transcription elongation factor, mitochondrial)
- TMEM131 (transmembrane protein 131)
- TXLNA (taxilin alpha)
- USP32 (ubiquitin specific peptidase 32)
- WEE2-AS1 (WEE2 antisense RNA 1)
- ZBTB22 (zinc finger and BTB domain containing 22)
- ZNF461 (zinc finger protein 461)
- ZNF540 (zinc finger protein 540)
- ZNF778 (zinc finger protein 778)

Factor: ZNF586 (zinc finger protein 586)
